Organism: Homo sapiens
Source: Probes & Drugs

Targets (8):
- ALDH1A1 (aldehyde dehydrogenase 1 family member A1): biochemical pActivity 4.4
- AMPC: biochemical pActivity 4.0
- DNAB: biochemical pActivity 5.03
- HSD17B10 (hydroxysteroid 17-beta dehydrogenase 10): biochemical pActivity 4.9
- MAPK1 (mitogen-activated protein kinase 1): biochemical pActivity 4.4
- MAPT (microtubule associated protein tau): biochemical pActivity 4.55
- RAD51 (RAD51 recombinase): biochemical pActivity 5.44
- USP2 (ubiquitin specific peptidase 2): biochemical pActivity 5.5

Compound: PD233235
